Disease: optic atrophy 1
Species: Saccharomyces cerevisiae S288C
Database: Alliance of Genome Resources disease annotations
Description: An optic atrophy characterized by early childhood onset of visual impairment, temporal optic disc pallor, color vision deficits, and centrocecal scotoma of variable density that has material basis in heterozygous mutation in the OPA1 gene on chromosome 3q29.
Identifier: DOID:0111441
Synonyms: AUTOSOMAL DOMINANT OPTIC ATROPHY CLASSIC FORM; autosomal dominant optic atrophy Kjer type; dominant optic atrophies; Dominant Optic Atrophy; hereditary optic atrophy, autosomal dominant; hereditary optic atrophy, dominant
Parent terms: is a autosomal dominant disease; is a mitochondrial metabolism disease; is a Hereditary Optic Atrophies
Evidence codes: IEA electronic annotation; ISS sequence or structural similarity

Associated genes (1):
- MGM1 (dynamin-related GTPase MGM1): implicated, ISS based on OPA1 (Hsa) PMID:26455272 | implicated via orthology, IEA based on OPA1 (Hsa), Opa1 (Dme), Opa1 (Mmu); IEA based on OPA1 (Hsa)
